Tityus trinitatis: curated Gene Ontology annotations
Source: UniProt-GOA
Evidence codes: EXP inferred from experiment

extracellular region (cellular component, GO:0005576)
- P0DRB6 (Peptide TtAP-2): located in, EXP PMID:37760701
- P0DRB5 (Peptide TtAP-1): located in, EXP PMID:37760701
- P0DRB7 (Peptide TtAP-3): located in, EXP PMID:37760701
